nephronophthisis 11
Caenorhabditis elegans, Alliance of Genome Resources disease annotations

A nephronophthisis that has material basis in homozygous or compound heterozygous mutation in the TMEM67 gene on chromosome 8q22.1.

Identifier: DOID:0111118
Synonyms: NPHP11
Parent terms: is a nephronophthisis
Evidence codes: IEA electronic annotation

Associated genes (1):
- mks-3 (Meckelin): implicated via orthology, IEA based on TMEM67 (Hsa)
